MP_ABNORMAL_THORACIC_CAGE_SHAPE
Mus musculus, MSigDB 2026.2.Mm, Mammalian Phenotype Ontology

anomaly in the overall regular dome shape of the ribcage

Exact source: MP:0010099

Members (26):
Alox5, Ano6, Col1a1, Csmd1, Derl2, Dsg3, Duoxa2, Enpp1, Evc, Fgf20, Fgfr3, Gtf2ird1, Ift80, Ltbp3, Nabp2, Pgap4, Pthlh, Ryr1, Sik3, Sox5, Tgfa, Tgfb2, Tm9sf4, Trps1, Vps33b,
Wiz
